Gene list: SNU738
Species: Homo sapiens
Database: Harmonizome dataset CCLE Cell Line Gene Expression Profiles
Description: cell line derived from central_nervous_system (Cancer Cell Line Encyclopedia)
Set type: cell line
Association: gene-cell line associations by differential expression of gene across cell lines
Measurement: gene expression by microarray

High expression (426):
XAGE3, KCNC3, PIEZO2, SSX1, MRGPRX2, IQGAP1, BANF2, XTBD1, ANKFY1, CDCA2, RBM3, TMC1, CCER1, LINC00482, C8orf58, ZNF570, LOC401442, LOC100130548, VGLL3, PRDM12, FANCD2OS, SPACA1, CCDC60, HCCS, FBP2,
KLF17, CLPTM1, LOC100505942, IDI2, PRM1, MGARP, TTLL2, SLFNL1, SLC22A7, LMX1B, ANKRD60, LOC286114, MYPOP, DKFZP434J0226, LIMA1, SHISA7, CIMIP2B, SIGLEC1, GIPC3, ACP4, WWTR1-AS1, EEIG2, CDH10, CLEC10A, GDF3,
ADAMTS15, KCNQ1DN, INSRR, NMUR1, UBA2, EFNA2, TTTY5, CCDC185, ZNF740, HCRTR1, C11orf40, PGRMC2, EIF2AK4, ANGPTL8, FBLN2, ACKR5, SOX13, TEAD1, MAGEA4, GRAMD2B, ARPIN, MKRN7P, TENM2, B3GAT1-DT, TNR,
ZNF850, DNM1P46, NRAP, RPGRIP1, ZNF512B, C3orf36, MYO16, HSD3B1, ATXN1L, UBE2G1, FBXO40, FATE1, FTSJ1, SPATC1, C10orf67, USP28, COXFA4L3, NOTCH2, ZNF501, SLC24A2, GNAO1-AS1, HPS5, CXCR1, LOC100133461, MYF6,
CTPS1, ZNF350, LOC400692, CTTNBP2NL, TBC1D26, PDX1, SCTR, GJA3, CENPN, CHRNA2, GPR37L1, CACNA1S, H1-7, C22orf23, PCDHGB6, WDR13, CYP26B1, NLGN4X, TSPO2, LALBA, CMA1, APRG1, URI1, LMAN1L, PORCN,
FGF8, HIVEP3, GPIHBP1, PFN1, GLYAT, IGLON5, IGLV4-3, RBM7, NLRP14, ATP1A1-AS1, PMCHL1, HAO2, SERPINA2, SLC12A3, SNX30, TSPEAR-AS2, KSR1, SLC18A3, RFX2, MYH6, CNN2, WTIP, C3P1, LAPTM4A, APCS,
PHLPP2, CLBA1, DEFB118, ZNF331, ACTR3, KLK2, TEX38, BMPER, TAT, NT5C1A, CCL21, IP6K2, FLJ40288, GPR27, CYLC1, TXNDC2, PNPLA4, LOC100130331, RSBN1L, FAM228A, ADORA1, KIF3B, POM121L2, MAGI1-IT1, DEPDC7,
NRAS, KRTAP10-11, TSGA13, SRY, SLC25A24, RAX2, FOXP3, CHRND, SLCO2A1, H1-8, LINC00189, SSX3, ZNF575, DEGS1, NCKAP1, SRP9, BLOC1S3, WWC3, FGF22, EGLN3, B4GALT5, VIT, MST1L, QPCTL, IGF1R,
CDH20, SSTR3, PGLYRP3, SHPK, GEMIN7, FNDC7, PTPN14, COL4A6, VPS29, CHIT1, C14orf180, AURKC, SLC22A14, MPZL1, TUFT1, SPATA31F2P, MYBPC3, CTRB2, SOX3, GRIN2B, KIRREL3, LIAT1, CYP2A6, PRB1, GAB4,
CDX4, ASXL1, TGFBR3, MBTPS1, ERCC1, SOCS6, GIT1, PFDN5, CD160, MAGEE1, IL25, AMOTL2, FRS2, MTHFD1L, PPY, ZNF615, OSBPL9, TMEM52B, ZNF592, YWHAB, TRAV8-1, LOC285847, TRIM41, HTR1E, BPIFA1,
OR1J2, CACNA1F, PCDHA2, LHX4, NUTM1, JPH2, TMEM225, GHRL, C1QA, SPATA8, RNF126P1, MESP2, FEZF2, MYH2, JADE2, IRF2BP1, RSPO1, CCNYL1, SPATA16, DNAJC9-AS1, LOC100505870, CDSN, NFYB, PLOD2, CSN1S2AP,
LMNTD2, SLC22A9, LOC727944, ATP7B, GRM6, IL36B, CDV3, BCAR3, CYP11A1, ZNF229, WFDC13, TREML4, OR8D2, TBX10, GPHA2, TAS1R1, CD5L, LOC100506790, KNCN, DNAH10, SEMA5A, DENND5B, LILRP2, ART4, MROH2B,
SERPINA7, PRDX6, VWA5B1, NODAL, LOC100268168, KCNE2, NOG, RHOV, CYSLTR2, ACRV1, LOC100130700, MYH8, TNP1, RPL5, KRTAP4-8, IGLV3-19, FAM170A, TPPP2, C4BPB, KY, NLGN2, ADAM5, PLIN5, CHRNB2, INHA,
CPNE2, ZNF19, CACNG8, CYP2W1, TRAV20, NPAS3, SPRR4, IFT52, NTN5, TUT1, PHTF1, LIMCH1, KIAA0825, CA7, CACNB1, SPATA22, TCTN2, GALR1, GTSF1L, B4GALNT4, IQCF6, PNPLA7, ZMYND10, TSSK3, LOC283194,
MAGEB3, WFDC10A, VWA3A, CNTROB, MYL3, SSPOP, IL22, PXT1, CNTFR, IAPP, RNF215, PAFAH1B1, RETNLB, MYO1C, DCAF4L2, CIMAP1C, PRR32, DCAF6, PDGFRL, OPN4, ELSPBP1, CHTOP, NEUROD4, DUSP15, GARIN6,
COMMD7, HCN4, CHRM4, DAD1, RBM42, CCL24, ZPBP, LMNTD1, SPATA31D1, ADIG, LEFTY1, RPS16, STGC3, DEFB119, ANO6, TM4SF20, TRAPPC9, C2CD4C, ARRDC3, FAT4, SLC30A1, OMP, S1PR1, CFAP100, CLDN20,
C10orf53, KRT83, LRTM1, DNAJB2, CHAD, PCDHGA9, RAPSN, OR8B8, STAU1, CST11, RPL13, COP1, IRGC, ANTXR1, CYB5D2, CLVS1, SLURP1, PSORS1C1, TMIE, FUT5, TCEA2, LOC727924, NEK7, TRIM50, CSDE1,
CFAP47

Low expression (326):
GNB1, COG1, CDK5RAP3, PUM3, FKBP3, ATP6V0A2, SNX11, PANK4, PCDHB3, GBF1, CHRAC1, CCNL2, SLC38A12, PLA2G7, OFD1, AGO2, CCDC43, INTS11, NUDT4, PDSS2, GGA3, CLK4, TRAPPC11, SYVN1, SRSF4,
ICE2, ENO1-AS1, WRAP73, ERVK13-1, AKIRIN2, PTCD3, SLC25A28, FANCM, DPP8, TADA2A, NAT9, SELENOO, BCOR, DUS1L, DLEU1, MIEN1, TLCD3B, ALG6, UHRF2, TSPAN31, TAMALIN, SLC41A3, GOSR1, DENND4A, PPP3CB,
MRPL49, THUMPD2, FKBP11, RPS6KB1, PSMC5, SHARPIN, ETV7, METTL3, ORMDL1, TRAPPC12, NUDT9, GBA2, FBXL4, TMEM201, R3HCC1L, POC5, DHRS11, MUS81, ZC3H12D, BRSK1, DNLZ, MTHFD2L, AGA, PTRH2, LIAS,
RSAD1, MCOLN1, MRPL58, EIF2B4, SNORA61, CASP3, MLX, CUX1, FAU, MMP25, VMA12, PWWP2B, STK24, SCRN2, ZFYVE27, CHTF18, ARMH3, RBM4, FBXL6, MTIF3, TACO1, PSMB10, NAPG, TGDS, CXXC5,
C1QTNF3, PWP2, CFAP97, CLK2, LOC100130987, SFR1, DFFA, CBR4, AQP4-AS1, BTAF1, ABHD18, EDRF1, AURKAIP1, NSF, ZBTB48, RIDA, TJP2, TUT7, PSTK, ASCC3, GOSR2, SCYL3, SNHG8, FAM149B1, PLEKHJ1,
DENND4C, FBXL15, H3C3, PPP2R3C, B3GALT6, TMEM68, E4F1, SNHG12, CHD4, MAFG, CDKN2D, EIF1, BECN1, ANAPC4, GRIK3, NDUFB10, BLTP2, UFSP2, ARGLU1, XRCC2, PLGRKT, YARS1, KLHL21, FBXO8, ABCA13,
MRPL28, HEBP2, LRRC47, SRP68, SCN11A, NMRK1, ZC3H10, SI, MTRF1, SMARCD2, ARMC6, MRPL10, NT5DC1, TAF12, TFB1M, HGD, ATP5F1D, U2AF1, FMR1NB, ACOX1, MTRES1, GIN1, HAUS6, RAB9A, C5,
RBM4B, FAM81B, PLCXD1, RNPC3, PRIMPOL, PPA2, SAYSD1, SLC49A3, FAM182B, DIRAS2, TIMM44, OXLD1, H3-3B, METTL4, CCDC28A, TLR2, INTS14, MYO19, MED13, TUBD1, GLRA3, ICAM4, TARBP1, NRBF2, MIOS,
WFDC1, TRPT1, TCF24, LRRCC1, SIRT7, NTHL1, SHANK2-AS3, RWDD1, CDKN2AIP, DCAF7, CASC3, LENG8, LRRC2, ZUP1, REX1BD, BTBD8, BLOC1S2, CASP8AP2, SUPT20H, SNORA25, SETD4, MRPL20, RESF1, ADAT2, ELMOD2,
ZNF451, TSTD2, CYTH2, MTFMT, C2, ICMT, MRPL32, ANXA10, ZNF195, EIF4A2, MIS18BP1, LINC00550, PLAA, LGI2, INTS12, SNORA68, LUC7L3, TMEM132C, TLK1, HINT2, ZNHIT3, CEP95, PF4V1, ALG5, TTC39B,
ERBB4, SPATA6L, NIT1, PGS1, CLHC1, CENPU, OSGIN2, RABGAP1L, DTHD1, NSUN6, CCDC47, STK11, DCPS, ATXN7L3, PFN4, CUL1, SNORD104, SND1-IT1, SURF1, RPS27A, ANKRD10, SH3BP1, CEP83, TP53I3, RPS6KL1,
LTO1, RIGI, GPR22, PRPF3, ZNF263, ANTKMT, KRTAP9-3, C19orf25, MRPL12, PGD, DDX11, POLG2, PAXBP1, GTF3C3, RSKR, EBLN2, AMN1, COASY, LIPJ, C6orf136, LOC339666, WFDC5, QRSL1, TNIP3, ING2,
MRPS6, DOHH, RAB33B, SDF4, TPP2, SOD3, LZIC, UBE2G2, RAD51C, LIN7B, SMC6, CPT2, PRKD2, RHOG, PLXNC1, TBC1D31, USP16, WIF1, DPM3, CAAP1, RPS24, COX18, NHEG1, DNAJC27, SRD5A2,
HOTTIP
